Organism: Homo sapiens
Source: Harmonizome dataset GeneSigDB Published Gene Signatures
Set type: PubMedID
Association: gene-PubMedID associations by PubMedID of publication reporting gene signature
Measurement: association by data aggregation

Genes (41):
- ACTN4 (actinin alpha 4)
- ARHGEF1 (Rho guanine nucleotide exchange factor 1)
- ATOSB (atos homolog B)
- ATXN2L (ataxin 2 like)
- CD22 (CD22 molecule)
- CDC34 (cell division cycle 34, ubiquitin conjugating enzyme)
- CYP2A13 (cytochrome P450 family 2 subfamily A member 13)
- E2F4 (E2F transcription factor 4)
- EIF4G1 (eukaryotic translation initiation factor 4 gamma 1)
- EWSR1 (EWS RNA binding protein 1)
- FKBP1A (FKBP prolyl isomerase 1A)
- FLNA (filamin A)
- FPR2 (formyl peptide receptor 2)
- HMGA1 (high mobility group AT-hook 1)
- HSPB2 (heat shock protein family B (small) member 2)
- IGHV3-23 (immunoglobulin heavy variable 3-23)
- IGHV3-7 (immunoglobulin heavy variable 3-7)
- KDM5C (lysine demethylase 5C)
- MIR25 (microRNA 25)
- MLH1 (mutL homolog 1)
- NFATC1 (nuclear factor of activated T cells 1)
- OGG1 (8-oxoguanine DNA glycosylase)
- OPLAH (5-oxoprolinase, ATP-hydrolysing)
- PPP5C (protein phosphatase 5 catalytic subunit)
- PQBP1 (polyglutamine binding protein 1)
- PTK2B (protein tyrosine kinase 2 beta)
- PTPN7 (protein tyrosine phosphatase non-receptor type 7)
- SASH3 (SAM and SH3 domain containing 3)
- SLC25A42 (solute carrier family 25 member 42)
- SLC7A6 (solute carrier family 7 member 6)
- SMARCD1 (SWI/SNF related BAF chromatin remodeling complex subunit D1)
- STXBP2 (syntaxin binding protein 2)
- TELO2 (telomere maintenance 2)
- TK1 (thymidine kinase 1)
- TNNT3 (troponin T3, fast skeletal type)
- TOMM40 (translocase of outer mitochondrial membrane 40)
- TOP3BP1 (DNA topoisomerase III beta pseudogene 1)
- TSC22D4 (TSC22 domain family member 4)
- TYMS (thymidylate synthetase)
- VCP (valosin containing protein)
- VDAC1 (voltage dependent anion channel 1)

Gene list: 15817677-TableS2c
Study: PMID:15817677
Link: http://genesigdb.org/genesigdb/signaturedetail.jsp?signatureId=15817677-TableS2c
